Compound: Tropolone
Species: Homo sapiens
Database: DSigDB
Evidence: PubChem bioassay activity

Targets (3):
- AR (androgen receptor): Potency 44.5022 uM
- CYP19A1 (cytochrome P450 family 19 subfamily A member 1)
- HSPB1 (heat shock protein family B (small) member 1)
